Organism: Mus musculus
Source: miEAA, GO Annotations indirect mature

microRNAs (161):
mmu-let-7b-5p, mmu-miR-101a-3p, mmu-miR-101b-3p, mmu-miR-103-3p, mmu-miR-10a-5p, mmu-miR-10b-5p, mmu-miR-1187, mmu-miR-1192, mmu-miR-1195, mmu-miR-1198-5p, mmu-miR-1199-5p, mmu-miR-122-5p, mmu-miR-124-3p, mmu-miR-125b-5p, mmu-miR-1264-3p, mmu-miR-126a-3p, mmu-miR-126a-5p, mmu-miR-128-3p, mmu-miR-129-1-3p, mmu-miR-129-2-3p, mmu-miR-129-5p, mmu-miR-136-5p, mmu-miR-137-3p, mmu-miR-138-5p, mmu-miR-139-5p,
mmu-miR-140-5p, mmu-miR-143-3p, mmu-miR-144-3p, mmu-miR-145b, mmu-miR-146a-3p, mmu-miR-146a-5p, mmu-miR-146b-5p, mmu-miR-148a-3p, mmu-miR-149-5p, mmu-miR-150-5p, mmu-miR-155-5p, mmu-miR-15a-5p, mmu-miR-16-5p, mmu-miR-17-5p, mmu-miR-181a-5p, mmu-miR-181b-5p, mmu-miR-181c-5p, mmu-miR-181d-5p, mmu-miR-186-5p, mmu-miR-188-5p, mmu-miR-1894-5p, mmu-miR-1896, mmu-miR-1897-5p, mmu-miR-18a-5p, mmu-miR-1954,
mmu-miR-1971, mmu-miR-1981-5p, mmu-miR-199a-3p, mmu-miR-19a-3p, mmu-miR-19b-3p, mmu-miR-1a-3p, mmu-miR-1b-5p, mmu-miR-200a-3p, mmu-miR-200b-3p, mmu-miR-200c-3p, mmu-miR-202-5p, mmu-miR-204-5p, mmu-miR-211-5p, mmu-miR-218-5p, mmu-miR-21a-5p, mmu-miR-223-3p, mmu-miR-23b-3p, mmu-miR-23b-5p, mmu-miR-24-3p, mmu-miR-26a-5p, mmu-miR-27a-3p, mmu-miR-27b-3p, mmu-miR-291b-3p, mmu-miR-297b-3p, mmu-miR-298-5p,
mmu-miR-301b-3p, mmu-miR-3064-5p, mmu-miR-3065-5p, mmu-miR-3069-3p, mmu-miR-3082-5p, mmu-miR-3083-5p, mmu-miR-3085-3p, mmu-miR-3089-5p, mmu-miR-3092-3p, mmu-miR-3094-5p, mmu-miR-3095-3p, mmu-miR-30c-5p, mmu-miR-3110-5p, mmu-miR-323-3p, mmu-miR-324-3p, mmu-miR-329-3p, mmu-miR-335-3p, mmu-miR-339-5p, mmu-miR-340-5p, mmu-miR-3473b, mmu-miR-3473c, mmu-miR-34a-3p, mmu-miR-34a-5p, mmu-miR-34b-5p, mmu-miR-34c-5p,
mmu-miR-3572-3p, mmu-miR-362-3p, mmu-miR-370-3p, mmu-miR-375-3p, mmu-miR-377-3p, mmu-miR-378a-3p, mmu-miR-380-3p, mmu-miR-421-3p, mmu-miR-425-5p, mmu-miR-431-5p, mmu-miR-450b-5p, mmu-miR-451a, mmu-miR-452-5p, mmu-miR-466a-3p, mmu-miR-466a-5p, mmu-miR-466b-3p, mmu-miR-466c-3p, mmu-miR-466d-3p, mmu-miR-466d-5p, mmu-miR-466e-3p, mmu-miR-466e-5p, mmu-miR-466f-3p, mmu-miR-466i-3p, mmu-miR-466i-5p, mmu-miR-466k,
mmu-miR-466l-3p, mmu-miR-466l-5p, mmu-miR-466m-3p, mmu-miR-466n-3p, mmu-miR-466o-3p, mmu-miR-466p-3p, mmu-miR-466p-5p, mmu-miR-467f, mmu-miR-467g, mmu-miR-495-3p, mmu-miR-511-3p, mmu-miR-5125, mmu-miR-5127, mmu-miR-539-5p, mmu-miR-541-5p, mmu-miR-543-3p, mmu-miR-544-3p, mmu-miR-665-3p, mmu-miR-668-3p, mmu-miR-669e-5p, mmu-miR-669f-3p, mmu-miR-669m-3p, mmu-miR-669n, mmu-miR-690, mmu-miR-692,
mmu-miR-694, mmu-miR-706, mmu-miR-709, mmu-miR-713, mmu-miR-758-3p, mmu-miR-759, mmu-miR-7a-5p, mmu-miR-7b-5p, mmu-miR-802-5p, mmu-miR-876-5p, mmu-miR-9-5p

microRNA set: liver development (GO:0001889)
